# regulation of B cell activation

Organism: Sus scrofa
Source: Gene Ontology annotations
Aspect: biological process
Evidence codes: IBA biological aspect of ancestor; IEA electronic annotation

Any process that modulates the frequency, rate or extent of B cell activation.

Genes annotated directly (1):
- PPP2R3C (protein phosphatase 2 regulatory subunit B''gamma): involved in, IBA

Genes annotated directly: involved in, IEA (5):
- BTK (Bruton tyrosine kinase)
- CD19 (CD19 molecule)
- IL10 (interleukin 10)
- LOC100158069 (Fc receptor-like protein 3)
- THEMIS2 (thymocyte selection associated family member 2)

Further genes annotated to more specific terms (62):
- MAD2L2 (mitotic arrest deficient 2 like 2)
- CD320 (CD320 molecule)
- TNFAIP3 (TNF alpha induced protein 3)
- TYROBP (transmembrane immune signaling adaptor TYROBP)
- MMP14 (matrix metallopeptidase 14)
- PAXIP1 (PAX interacting protein 1)
- SUPT6H (SPT6 homolog, histone chaperone and transcription elongation factor)
- SYK (spleen associated tyrosine kinase)
- ATM (ATM serine/threonine kinase)
- TNFSF13 (TNF superfamily member 13)
- CD74 (CD74 molecule)
- MEF2C (myocyte enhancer factor 2C)
- SFRP1 (secreted frizzled related protein 1)
- SHLD3 (shieldin complex subunit 3)
- CD22 (CD22 molecule)
- MZB1 (marginal zone B and B1 cell specific protein)
- TNFRSF13C (TNF receptor superfamily member 13C)
- SLC15A4 (solute carrier family 15 member 4)
- STAT5A (signal transducer and activator of transcription 5A)
- CLCF1 (cardiotrophin like cytokine factor 1)
- MNDA (myeloid cell nuclear differentiation antigen)
- HMCES (5-hydroxymethylcytosine binding, ES cell specific)
- AHR (aryl hydrocarbon receptor)
- TFRC (transferrin receptor)
- TNIP2 (TNFAIP3 interacting protein 2)
- SPI1 (Spi-1 proto-oncogene)
- MIF (macrophage migration inhibitory factor)
- NFATC2 (nuclear factor of activated T cells 2)
- DDRGK1 (DDRGK domain containing 1)
- RIF1 (replication timing regulatory factor 1)
- SHLD2 (shieldin complex subunit 2)
- IKZF3 (IKAROS family zinc finger 3)
- SAMSN1 (SAM domain, SH3 domain and nuclear localization signals 1)
- PCID2 (PCI domain containing 2)
- GPR183 (G protein-coupled receptor 183)
- RC3H1 (ring finger and CCCH-type domains 1)
- INPP5D (inositol polyphosphate-5-phosphatase D)
- STAT5B (signal transducer and activator of transcription 5B)
- SHLD1 (shieldin complex subunit 1)
- NFAM1 (NFAT activating protein with ITAM motif 1)
- KDSR (3-ketodihydrosphingosine reductase)
- KMT5C (lysine methyltransferase 5C)
- PARP3 (poly(ADP-ribose) polymerase family member 3)
- TGFB1 (transforming growth factor beta 1)
- SASH3 (SAM and SH3 domain containing 3)
- EPHB2 (EPH receptor B2)
- IL6 (interleukin 6)
- XBP1 (X-box binding protein 1)
- CD38 (CD38 molecule)
- TLR9 (toll like receptor 9)
- CD27 (CD27 molecule)
- PMS2 (PMS1 homolog 2, mismatch repair system component)
- TP53BP1 (tumor protein p53 binding protein 1)
- CD81 (CD81 molecule)
- LAPTM5 (lysosomal protein transmembrane 5)
- ATP11C (ATPase phospholipid transporting 11C)
- IRS2 (insulin receptor substrate 2)
- TNFRSF13B (TNF receptor superfamily member 13B)
- CTLA4 (cytotoxic T-lymphocyte associated protein 4)
- MSH2 (mutS homolog 2)
- PTPRC (protein tyrosine phosphatase receptor type C)
- FOXJ1 (forkhead box J1)

Identifier: GO:0050864
Synonyms: regulation of B lymphocyte activation; regulation of B-cell activation; regulation of B-lymphocyte activation
Parent terms: is a regulation of lymphocyte activation
Regulates: regulates B cell activation
Child terms with annotated genes: regulation of B cell proliferation (29); regulation of isotype switching (18); regulation of B cell differentiation (16); negative regulation of B cell activation (12); positive regulation of B cell activation (44)
